# USP30

Organism: Homo sapiens
Source: miEAA, NPInter mature

microRNAs (2):
- hsa-miR-147b-3p
- hsa-miR-877-3p
